# RP11-712B9.2

Organism: Homo sapiens
Source: miEAA, NPInter mature

microRNAs (6):
hsa-miR-212-5p, hsa-miR-324-3p, hsa-miR-328-3p, hsa-miR-330-3p, hsa-miR-331-3p, hsa-miR-34c-5p
